Organism: Homo sapiens
Source: DSigDB
Evidence: ChEMBL activity

Targets (3):
- CBX1 (chromobox 1): Potency 8.4 nM
- MTOR (mechanistic target of rapamycin kinase): Potency 18492.7 nM; Potency 13091.8 nM; Potency 3689.8 nM
- ATAD5 (ATPase family AAA domain containing 5): Potency 7304.8 nM; Potency 3661.1 nM

Compound: cantharidic acid
